Organism: Homo sapiens
Source: Probes & Drugs

Targets (4):
- CHRM1 (cholinergic receptor muscarinic 1): neutral; biochemical pActivity 4.1
- CHRM2 (cholinergic receptor muscarinic 2): neutral
- CHRM3 (cholinergic receptor muscarinic 3): neutral; biochemical pActivity 4.4
- CHRM4 (cholinergic receptor muscarinic 4): allosteric modulator; biochemical pActivity 4.0

Compound: thiochrome
